PMC9894241-pnas.2211429119.sd05.xlsx-G2 REST-Dataset S6 Differentially Expressed Genes In G1-G8 REST
Homo sapiens, Enrichr library Rummagene transcription factors

Study: PMC9894241
Set type: gene sets mined from supplementary tables of open-access papers
Resource: https://rummagene.com/

Genes (1512):
C5AR1, ADCY4, ZNF683, ADD2, RHOB, ADGRA2, SORBS3, PCNX2, CCR5, TPSAB1, ALDH7A1, LRP1, P2RY14, EMP1, FAM114A1, ARHGAP32, PTPRG, ZNF722, SHROOM4, RASGEF1B, TRPS1, SEMA3A, ADAMTS7, SPTB, PTP4A3,
GDF15, MDFI, PALD1, KRT8, KCNA5, ACE, UGT2B17, MANEAL, ANGPTL1, ZCCHC18, SSC5D, NTHL1, DLGAP3, PFKP, FAT1, HVCN1, SCN1B, LILRA6, PLS1, PFKM, TENT5C, HDX, IRF8, DAGLA, HBB,
UNC93B1, PRG2, XIRP1, MLF1, MMP28, RARG, GPLD1, ZNF354C, DDAH1, NAP1L2, SLC29A2, KIAA1217, LIPN, LCN6, BLNK, SCN4A, KLF2, ITGA1, ZNF697, JAG2, LDLRAD3, ANK3, P2RY6, CAVIN2, KRT18,
LUM, EMP2, NLRP3, COL9A3, F2RL3, FHL1, CLEC4F, BAHCC1, SIGLEC14, HLA-DRA, CFH, STK33, APOE, FGL2, ID3, RHPN1, UHRF1, PARD6B, LRRC25, RUNX3, HLA-DQB2, SLITRK5, ATP9A, TRO, LRIG1,
EXOC3L2, PROS1, GYPA, SLC25A23, XPNPEP2, MTSS1, SLC15A3, DYNLT5, XK, SLC4A1, RP1L1, DNMT3B, SLC46A2, PDE2A, LST1, ZNF703, IRS1, PRICKLE1, MS4A7, HLA-DMA, PACSIN1, GPR183, AHSP, NPM2, FZD1,
MYO18B, SLC4A4, ITGA5, NUDT11, SLCO2A1, SPP1, PRCD, CRISPLD2, MATN4, ENAH, CCL3, ANXA8, NIBAN3, RAPGEF5, SRGAP3, IRF6, H2AJ, F13A1, TMEM268, INPP4B, KANK2, FHDC1, IL1R1, PLCH1, SLAIN1,
SPATS2L, ESPN, ARTN, GYPB, BMAL1, LGALS2, RASGRP3, OSBP2, KLF12, LILRA4, RIN1, PELI2, CCN2, DPY19L2P1, ITGB5, RBFOX2, OPHN1, UGT2B7, CSF1, ZHX2, CTDSPL, PHLDA1, TMEM217B, PF4V1, FPR1,
CDC42BPA, NID1, DOCK4, TICAM1, SYT17, HNMT, MAFF, IL15, ZMYND15, OTULINL, CXCL14, HSPA4L, ESAM, ABCA3, STARD8, SERINC2, TRPM2, BLVRA, NT5E, ST6GALNAC2, DPPA4, IGSF6, AGPAT4, CD109, MS4A14,
S100A16, DLL1, LRRK2, KIRREL1, BEX1, IL18RAP, MSLN, CD101, TSPAN10, KRT16, PLCD3, RSPH1, ARHGAP6, CSPG4, NCF1C, RHOC, FTCD, CHST12, HK3, HOXA5, CRYBG3, LPO, CCR1, VSIG2, IL1RN,
ETV5, SPARC, ASRGL1, AADAT, DUSP15, NDN, MAP9, S100A9, CROCC, BEND4, LILRA5, FCER2, CST3, ANK1, MPO, CCDC8, ASTN2, SFMBT2, TYROBP, SLC35G1, HFE, GFRA3, RET, PPARGC1A, COL4A6,
CERS4, DHCR24, TMEM204, NTRK1, HPSE, PLBD1, DPY19L2P2, HLA-DQA2, HRH2, MYO6, WDR49, TMEM150B, KCNC3, IGLL1, GGTA1, ATP1B2, SLC22A15, NMUR1, RFLNA, BEGAIN, CAVIN1, VIPR1, PRAG1, LGR4, SERPINE1,
ANXA2, SLC7A7, IGLL5, SIGLECL1, KRT17, SLC2A10, SLC5A9, CORO2B, SLC38A1, MAGI3, LRRC38, DBI, PIEZO2, COL5A1, CEBPD, EPGN, LRP6, IQSEC2, SAMD11, MS4A4A, EMILIN1, TDRD9, NAB2, CNTN1, CCL18,
DUSP6, OCLN, IRX5, ADORA1, WT1, TMC4, MSRB3, CD93, GCLM, SCPEP1, SPRY4, FAM110B, HLA-DRB4, GIMAP4, TRIM10, RXFP1, LHFPL2, CTSE, CDC42BPG, SATB2, RGCC, TSLP, TREM2, F5, PLEKHB1,
ADCY2, CD81, OSCAR, VWDE, DDR1, SPTLC3, RUNX1T1, CALN1, ARHGEF28, ERVFRD-1, TLN2, CAV2, PARD3B, WFS1, LYZ, RTL8B, STXBP1, ELN, SIRPB1, CAT, ALOX5, CPNE8, UGGT2, UNC13B, MPP2,
SH2D4A, GPHN, CR1, RHBDL3, MATCAP2, SEMA4F, ZC2HC1A, RAB3IP, DAPK1, PPARG, KIF17, TLCD4, DACH1, MMP17, PTPN14, SPRY2, MYRFL, FN1, LIF, FN3K, P3H4, CD300C, DYNC2H1, PLEKHA6, TBXA2R,
ZFP36L1, JAML, CD83, EMID1, PODXL2, TAMALIN, NCS1, IL7, CCSER1, BEST3, PRXL2A, CAMK1D, LMTK3, SPRED1, SGK1, MYCT1, ADAMTS1, ALOX15, SFRP5, COL14A1, ADCY6, PTAFR, SRC, STON1-GTF2A1L, BUB1B-PAK6,
STAB2, LRRC49, PCSK5, PMP22, VSIG10L, PRRG1, SLC6A8, MICOS10-NBL1, CLEC10A, FGFR2, CASKIN2, KCNJ5, CD52, MT1X, RANBP17, WHRN, DST, USP45, ZFPM1, RNF217, ADAM22, ADGRL3, RASSF4, LAPTM4B, NLRP1,
SCARA5, HOXA10, GALNT14, TARM1, UBXN11, LILRA2, ACP6, SERPINB9, FZD3, FCGR2B, NIBAN2, PLD4, WDR86, MMP25, PRR7, FOXP4, USP44, PLK3, GPC6, MARVELD1, NUDT10, EXOC6B, LRRC36, CXCL16, KIF21A,
COL6A5, SEMA4A, AFF3, ZDHHC11, ZNF711, GATM, GJA1, UST, CEACAM19, SLC27A6, CACNA2D3, CCL23, DIRAS1, ACSM3, ENHO, MYCL, DENND6B, ADRB1, DTX3, PLSCR4, NOTCH3, MYO1A, MEST, RAB3C, PAWR,
ASGR2, CIBAR1, SLC40A1, TLR8, PADI4, SLAMF6, ADCY1, ZNF486, GBP1, MUC4, VEGFA, HOMER2, UNCX, CALD1, OLFML3, MMP8, MGP, HOXB5, DMGDH, TFCP2L1, PDE4A, SOWAHD, NKD2, PLEKHA4, HOXB4,
FGD2, EPHB3, FAM89A, NCF2, TMEM63C, EVPL, MARCHF3, BEND6, PCDHGC3, CASS4, BMF, KYNU, STK32B, PHACTR3, ZNF385A, LGI2, CFAP20DC, PRR33, DYTN, TLR6, TNS3, CDC42BPB, CD59, DSC2, SMPD3,
CLEC4C, MTMR11, PLEKHA8, SMAD6, OAS1, DSE, SIRPG, CAPN2, ANPEP, SARM1, CCR2, SCG2, C5AR2, MITF, TANC1, TMIE, MYL4, SRGAP1, KLHDC8A, DNAH3, RMND5B, IGF1R, PRRT4, DYNAP, KALRN,
SOX8, DCN, GKAP1, MYCLP1, MRC1, LILRB2, TTLL7, GBP3, ADCY9, ZNF205, PDE3A, SH3PXD2A, NACC2, ARHGEF10L, TNFRSF11A, TMPRSS13, FAXDC2, LILRA3, SPRY1, GAS2L1, NCF1, CRIP2, SIGLEC5, RALGPS2, CCDC149,
WLS, TNF, SDC4, MEX3B, NPR3, PADI3, BAIAP2, POU4F1, UPK3A, TPBG, TREM1, COL28A1, FXYD6P3, ELL2, ZNF462, TPPP, LIN7A, CDKL5, GPR12, SHD, MARVELD2, STON1, PTCRA, BEX2, SLAMF9,
PAPSS2, PPFIA3, MPP7, CD200, SYTL4, FGR, GSDME, SFXN3, FBP1, MMP14, EGR2, LTBP1, ALS2CL, TSPAN5, SCIMP, FUT7, CCDC102A, PIGR, RUNDC3A, SLC52A3, SFMBT1, ACKR3, PTGS2, PKIB, ITGA9,
MPEG1, AK5, LY6E, HOXB8, CAPRIN2, SLFN14, HLA-DQB1, CILP2, CACNA2D4, TTC12, DHRS3, ZNF667, CLDN19, SYCP2L, ZNF385B, TUBB1, NAGA, TUFT1, ZNF532, NEBL, NAALADL2, MEGF10, FCGRT, FOLH1B, HLA-DRB1,
SIGLEC24P, PRDM16, EXT1, MMP15, COL4A2, TTLL6, PTGIR, ZNF608, CDK20, VAV2, PRX, SYDE2, LSAMP, AIF1L, METRN, CACNB4, MAFB, FAM171B, UGT2B10, SHANK1, RHD, SGMS2, PHKA1, DOK2, CYGB,
CD14, PLS3, CACNB1, EGFL7, ARHGEF11, WDR35, HBD, TRIM47, CD300LB, APBA2, SCRN1, CCL24, FKBP10, SIGLEC16, CD79B, SLC2A14, HOMER1, CMTM5, PVR, MMRN1, PILRB, KIRREL3, NDST3, HOXB7, NKX3-1,
HS3ST1, ST14, BCAT1, HLX, LY86, CHST15, RGS9BP, AFAP1L1, HMOX1, PAIP2B, TMEM52B, HGF, BCL6B, RARRES2, PCBP3, GFRA2, RXFP2, ADAP2, TIMP1, MAP3K20, PTPRF, MAP10, SELENOP, PTPRB, NAV3,
FAM169A, MS4A2, IFI30, KCNK13, SALL4, FLNC, CDH9, VASH1, TPST1, NFE2L3, LRFN3, CLDN12, COL6A6, ARC, ALDH1A1, QPCT, AGR2, TRPV3, TGFBI, HBA2, CLEC14A, ERFE, TRIB1, APBA1, EBF4,
MBOAT2, FAM20C, IRX3, IL12RB2, CHIC1, P2RX5, MME, FSCN1, CLCN4, RGS3, MYO1C, MATN2, ATP7B, MS4A4E, ITGB7, PCDH9, LMNA, IL33R, GYPE, CXCL12, VCAN, G0S2, GPC1, CFAP69, DOK4,
RPH3A, MEF2A, ARAP3, FAM241A, RHAG, KLF1, ASPNAT, CLEC7A, SEMA6B, TWIST1, LHFPL6, EXPH5, NR5A2, PDGFD, EHD4, ARHGAP31, MS4A6E, CPVL, TOM1L1, HDC, ANGPT4, SEZ6L, CDH2, LCN10, DBN1,
RHCE, RBPMS2, ACY3, LRRN1, CD180, FAM171A1, GPR153, FKBP14, ZDHHC1, FECH, DOCK1, DLEU7, ASGR1, VLDLR, MANSC1, TBX18, IRX1, FHL2, SIGLEC11, TSPAN7, ZDHHC11B, HLA-DRB3, SORCS2, FBLN2, TGM2,
CAPN11, PTGFRN, BMPR1A, STOX2, MARCHF1, SLC27A3, EIF5A2, ADAM8, SORBS1, SECTM1, PPP1R16B, TLR5, CATSPER1, SOCS2, ST6GALNAC1, FZD2, ANO5, SERPINA1, SLC16A9, MFSD2A, CD1D, APBB2, CLSTN2, SPON1, NCAM1,
CDCA7, SLC2A6, RHOBTB1, SPTA1, GLIPR2, CRYGD, ATP8B4, KLF4, RAMP1, DSG2, TMTC2, CLGN, TCAF2C, SYCP2, ITGB3, MMP2, GPR34, WDR17, SLC35E4, S100B, RPL39L, NOG, HOXA4, KCNA3, PCYT1B,
FCGR2A, TACSTD2, LAMB2, CTSF, NHSL3, AGXT, CD163, NRP2, SMPDL3B, HS3ST3B1, FAM229B, RTL8A, AHR, PTPRJ, PAK6, NHERF2, MFAP4, THBS1, HMGA2, ABO, SLC2A12, TM4SF1, ARHGEF26, BATF3, IRF4,
REEP5, MUC19, FSTL1, TUBB6, SELENBP1, CGREF1, FGD6, PDZD7, SGSH, RRAS2, UMODL1, ITM2A, HPGDS, SULF2, CABP1, SPAG6, SERPINB2, NRP1, ADAMTS15, SKAP1, KRT80, PON2, DKK2, ADRA2A, IL10RA,
ZNF467, PODXL, NCF1B, SIPA1L2, PDGFA, PPL, DCLK2, CDK14, NFIA, CLEC11A, PTH1R, HLA-DQA1, LOXL3, KHDRBS2, OAS2, ANXA8L1, CLU, CCN3, KCNH2, LIFR, NOL4L, BCL9, CES1, CDA, IGFBP4,
ASCL2, CD9, PRKD3, SPATA6, TRIM71, ANGPTL6, GSTM3, DEGS2, MYOF, GIPC3, CYBB, PDZD8, LPAR6, AREG, PREX2, DTD1, HLA-DRB5, WDFY3, GPAT3, SLC37A2, GNG11, STX11, SERPINF1, NLRP12, OBSL1,
LRP4, TNFAIP2, WNT5B, NOS3, CIB2, S100A8, SLCO5A1, HIP1R, AASS, MTCL1, GAD1, EFHC2, MTARC2, PLXNC1, SNCAIP, RNF150, FBLN1, REEP6, HLA-DMB, NEGR1, PLEKHG5, POU2F2, NKX2-3, PTPRM, EPX,
NSUN7, ZNF679, GPM6B, CYP7B1, COTL1, NOS1AP, PARD6G, GDF11, ANXA5, NAV1, PLXNB2, MPV17L, GNAI1, CXCL10, CNNM1, HSH2D, ARL5C, DNAJC6, AMIGO2, MN1, HBE1, SIGLEC10, LEPR, FLNB, TPO,
ICAM1, PSAT1, SLPI, PADI2, CACNA1H, HOXA7, SKIDA1, S100Z, EREG, RASL10A, ATP10A, KCNJ2, NXF3, MEF2C, CUX2, TESC, DNAJC12, CYP2S1, MACROH2A2, DNM1, PKDREJ, MSR1, HOXB9, PPP1R9A, TCAF2,
SPRED2, PIM1, MAP3K21, IGDCC4, GPER1, ACSS3, FGFR1, PTPRH, PTGES, POMC, TMEM217, UBE2E2, LCN8, FXYD6, DTX4, FGD5, FRMD4A, BTBD19, DDO, TANC2, FBXO32, TRIM32, IER3, MORC4, CA1,
CDH4, RNF182, IGFBP6, MSI2, RAB23, TSPYL5, ASAP2, GRIP1, GNG2, NFAM1, HLA-DOA, CRY1, CDKN1A, GAS1, APP, SELP, TRIM9, WWC1, SLC4A3, CLIP2, OTUD7B, TRIM46, PCCA, ANXA6, HBQ1,
ROBO3, MYO1D, COCH, ENPP2, PLCL1, TIPE3, S100A10, GLIS3, MEFV, TYMP, RAB34, SLC11A1, MCF2L, NEO1, MS4A6A, CCDC112, GAREM2, LILRB1, CACHD1, CYP2E1, ST3GAL4, AOX1, NRBP2, NTSR1, VPS13A,
TRPC1, RECK, ST8SIA1, BMPR2, HTRA3, CFP, SELL, CTSG, GRIFIN, TP73, HOXA11, PLCB4, LILRB5, SGCB, RIMKLA, COLEC12, NECAB1, COL6A1, ARPIN, PKN3, TFRC, AR, MOB3B, TCEAL9, CES1P1,
IGFBP2, HS3ST3A1, NR4A1, HOXA6, TEAD4, CYP46A1, CSF1R, COL8A2, RETREG1, CRIM1, FFAR4, CDC14C, TSPAN9, GAS2L3, LPAR1, DOCK6, RTN4R, CCL3L1, CPEB2, NRROS, PKIA, MECOM, CTTN, DPYSL2, UNC5C,
ADGRD1, CAPN5, DNAH6, MYO5C, TBC1D8B, FCRLA, CD7, FCER1G, KCTD12, CIITA, KREMEN1, HOXA13, PPP1R14A, GABRD, NEK10, PLEKHA8P1, P3H3, HDAC9, DNTT, JMY, NR6A1, SLC12A3, STEAP4, NBL1, DPY19L2,
VEGFC, CHI3L1, EPB41L2, SYN1, ITGA11, L3MBTL4, NRG4, GPR27, S1PR3, SNAI1, PKLR, SLC7A11, PGF, JUP, OLFML2A, PPBP, CLEC5A, FLT4, OSBPL6, BAALC, ME1, MGLL, IFITM2, ENPP4, HSD3B7,
CYYR1, SCHIP1, GNAZ, MYH11, ACSM1, CD300E, IL17RE, APLN, KIAA1549, CTSS, PRKCA, HOXB6, SH3BGRL2, TNFSF8, NPTX2, EPB42, SAMD12, ST18, TMEM121B, SPIRE1, STXBP6, BAG2, NMNAT3, EPHB4, ANXA2P2,
GIMAP8, GATA1, PECAM1, SAMHD1, PKP2, TTC24, CHD5, ZNF366, RGS16, RETN, PAQR5, HOXA9, SCN8A, VSIG4, TPSB2, PROM1, VSNL1, HOXA3, NDRG2, PIP4K2C, ADCY3, KLF5, DDIT4, PRDX2, DOC2B,
MEIS1, PRLR, LAMB3, RAP1GAP, LRATD2, LCT, KLF8, ICA1, FAM178B, COBLL1, EGR3, STARD13, C1QTNF2, JAG1, ALPL, TMEM51, EPCAM, PRG3, CD209, AGAP3, CD34, ZNF358, BMP3, ARHGEF5, CDC14B,
TMEM117, RPH3AL, PLD2, RD3, BCAM, HOXA1, GPC4, CHRNB1, MAPK10, MARCKS, NUDT14, ALAS2, ZFHX3, HOXA2, AIG1, MAMDC2, PLA2G2D, NRGN, SHTN1, RTKN2, BCL6, PRTN3, PAQR9, EVA1C, F2RL1,
TLR7, ELANE, RAB17, ROBO1, STAP2, TTC39B, KANK3, SCN9A, TC2N, PAM, CCL3L3, PIK3R3, P2RY2, UGT2B28, GPT2, DAB2, SPATA18, LY96, CKAP4, GLCCI1, PLEKHO1, CR1L, SLC2A3, DUSP2, RBP7,
KCNMB1, COL4A5, ZNF735, CA2, EPB41L5, MT2A, CD74, TRIM72, ZNF506, SACK1A, PTGFR, ITGA7, NMT2, SOSTDC1, TMEM255B, HBA1, MCEMP1, RNF144B, PATJ, UGT2B4, STYXL2, SLC26A11, BIN1, ELOVL7, FLVCR2,
KLHL33, IL13RA1, APOC1, GPBAR1, COL23A1, NKD1, OAT, RBM47, RIPOR3, EPHB2, RPGRIP1, ADGRB1, TXK, CCL15, PRKCZ, UGT2B11, DPYSL3, SERTM2, SLC2A13, SLC8A3, ADAMTS2, UBE2E3, ROBO4, CUEDC1, EPOR,
HAVCR2, SLC25A27, PTPRO, SEC11C, LOXHD1, PGAP1, RTL8C, BAIAP3, CMTM8, KIF26B, KRT23, TNFSF13, SUCLG2, BMPR1B, SLC6A9, GBP2, TPPP3, TP63, ZFP36, TNFRSF1B, ANKEF1, PTPRN2, LILRA1, ABCA5, SMIM14,
PPP2R3A, SEMA3C, GRID1, MDK, NOD2, FOLH1, NT5DC3, IFITM3, SNTA1, JAKMIP2, DCBLD2, EPN2, HOXB2, ARHGAP21, RASSF8, RTL5, GLT1D1, FBN1, GTSF1, EHD2, TGFA, TIFAB, LAMC1, SIGLEC15, RHBDF1,
SAMD4A, SMARCA1, LAMP5, MZB1, SLITRK4, COL18A1, SLC28A3, HMCN1, TSPAN32, PPM1J, PPM1H, KHDRBS3, KEL, ZNF704, PCOLCE2, SYDE1, AXL, ZNF521, PF4, TRH, ZCCHC12, PTGER3, IL1B, BEX3, SLC24A4,
ECM1, HOOK1, CROCC2, PXDC1, UGT2B15, TTC8, EPAS1, ZNF287, PIMREG, MYBPH, CDC42EP1, RBPMS, PPP1R3G, FCGR2C, SLC6A12, ICAM5, LHX6, SIGLEC1, LGALS1, INTU, CLIP3, ADGRG6, SPIB, EGR1, MARCO,
PURA, PLEKHA1, TCN2, ACVRL1, GLP1R, COBL, CD86, GPA33, TFR2, DDIT4L, BIK, MYH10
